cell fate commitment
Dictyostelium discoideum, Gene Ontology annotations

The cellular developmental process by which a cell establishes the intrinsic character of a cell or tissue region irreversibly committing it to a particular fate.

Identifier: GO:0045165
Parent terms: is a cellular developmental process; part of cell differentiation
Child terms with annotated genes: cell fate specification (3); cell fate determination (1)
Aspect: biological process
Evidence codes: IGI genetic interaction; IMP mutant phenotype

Genes annotated directly (3):
- btg (anti-proliferative BTG domain-containing protein): acts upstream of or within, IGI with rblA PMID:20300194
- rblA (Rb-like protein): acts upstream of or within, IGI with btg PMID:20300194
- triA (BTB/POZ domain-containing protein): acts upstream of or within, IMP PMID:17177856

Further genes annotated to more specific terms (3):
amdA zakA DDB_G0277075
